Disease: retinitis pigmentosa 54
Species: Danio rerio
Database: Alliance of Genome Resources disease annotations
Description: A retinitis pigmentosa that has material basis in mutation in the C2ORF71 gene on chromosome 2p23.
Identifier: DOID:0110364
Synonyms: C2ORF71 & PCARE-RELATED DISORDERS; PCARE-RELATED DISORDERS; Rod-cone dysplasia 4; RP54
Parent terms: is a retinitis pigmentosa
Evidence codes: IEA electronic annotation

Associated genes (2):
- pcare2 (photoreceptor cilium actin regulator 2): implicated via orthology, IEA based on PCARE (Hsa), Pcare (Mmu)
- pcare1 (photoreceptor cilium actin regulator 1): implicated via orthology, IEA based on PCARE (Hsa), Pcare (Mmu)
